Relations of Homo sapiens SPSB1 in curated interaction databases, through Pathway Commons

SPSB1 interacts with ADPRH (IntAct/BioGRID) [PMID 32296183]; ATM (BioGRID) [PMID 18449195]; ATR (BioGRID) [PMID 25916848]; ATRIP (BioGRID) [PMID 25916848]; CASP6 (IntAct) [PMID 32814053]; CCK (IntAct) [PMID 32814053]; CRYAA (IntAct) [PMID 32814053]; CUL5 (IntAct/BioGRID) [PMID 15601820]; DDX4 (BioGRID) [PMID 20561531]; ELAVL1 (BioGRID) [PMID 19322201]; ELOB (IntAct/BioGRID) [PMID 15601820, 31253590]; ELOC (IntAct/BioGRID) [PMID 15601820, 19159283, 21199876]; EPHB2 (BioGRID) [PMID 28931592]; HIP1 (IntAct) [PMID 32814053]; HMOX2 (IntAct) [PMID 32814053]; HNRNPL (BioGRID) [PMID 28611215]; HSP90AA1 (BioGRID) [PMID 22939624]; HSP90AB1 (IntAct) [PMID 22939624]; KDM1A (IntAct/BioGRID) [PMID 23455924]; KRAS (BioGRID) [PMID 29534718]; LAMP2 (IntAct) [PMID 32814053]; MET (BioGRID/HPRD) [PMID 15713673]; NOS2 (BioGRID) [PMID 20603330, 21199876, 21549100, 23438482]; PAK1 (IntAct) [PMID 32814053]; PAWR (IntAct/BioGRID) [PMID 20561531].
SPSB1 interacts with PECAM1 (IntAct) [PMID 32814053]; PRKN (IntAct) [PMID 32814053]; PRMT1 (IntAct/BioGRID) [PMID 23455924]; PRMT6 (IntAct/BioGRID) [PMID 23455924]; PRNP (IntAct) [PMID 29791485]; RAN (IntAct) [PMID 32814053]; RASA1 (BioGRID/HPRD) [PMID 15713673]; RELA (BioGRID) [PMID 32038638]; RNF11 (IntAct) [PMID 32814053]; RNF7 (IntAct/BioGRID) [PMID 15601820]; SNAI1 (IntAct) [PMID 25203322]; SPSB4 (BioGRID) [PMID 33961781]; SUV39H1 (IntAct/BioGRID) [PMID 23455924]; TARDBP (IntAct) [PMID 32814053]; TGFBR2 (BioGRID) [PMID 26032413]; TP53 (BioGRID) [PMID 20308539]; TP73 (BioGRID) [PMID 20308539]; TRIM55 (IntAct/BioGRID) [PMID 31391242]; TRIM63 (IntAct/BioGRID) [PMID 31391242]; TTC1 (BioGRID) [PMID 33961781]; UBE2K (IntAct) [PMID 32814053]; VIM (IntAct) [PMID 32814053]; VWA5A (IntAct/BioGRID) [PMID 32296183].